# 5H-benzo(4,5)cyclohepta(1,2-b)pyridin-5-one

Organism: Homo sapiens
Source: Harmonizome dataset CTD Gene-Chemical Interactions
Set type: chemical
Association: gene-chemical associations by manual literature curation
Measurement: association by literature curation

Genes (15):
- FGFR1 (fibroblast growth factor receptor 1)
- NTRK2 (neurotrophic receptor tyrosine kinase 2)
- MAPK3 (mitogen-activated protein kinase 3)
- MET (MET proto-oncogene, receptor tyrosine kinase)
- MST1R (macrophage stimulating 1 receptor)
- FGFR3 (fibroblast growth factor receptor 3)
- AKT1 (AKT serine/threonine kinase 1)
- KDR (kinase insert domain receptor)
- FLT1 (fms related receptor tyrosine kinase 1)
- FGFR2 (fibroblast growth factor receptor 2)
- NTRK1 (neurotrophic receptor tyrosine kinase 1)
- MERTK (MER proto-oncogene, tyrosine kinase)
- MAPK1 (mitogen-activated protein kinase 1)
- FLT4 (fms related receptor tyrosine kinase 4)
- FLT3 (fms related receptor tyrosine kinase 3)

Link: http://ctdbase.org/detail.go?type=chem&acc=C561052
